GO term: NAD(P)H dehydrogenase (quinone) activity
Species: Danio rerio
Database: Gene Ontology annotations
Description: Catalysis of the reaction: NAD(P)H + H+ + a quinone = NAD(P)+ + a quinol.
Identifier: GO:0003955
Parent terms: is a oxidoreductase activity, acting on NAD(P)H, quinone or similar compound as acceptor
Child terms with annotated genes: NADPH dehydrogenase (quinone) activity (1); NADH dehydrogenase (quinone) (non-electrogenic) activity (1)
Aspect: molecular function
Evidence codes: IBA biological aspect of ancestor; IEA electronic annotation

Genes annotated directly (1):
- nqo1 (NAD(P)H dehydrogenase, quinone 1): enables, IEA; IBA

Further genes annotated to more specific terms (1):
vat1
